Beta5 beta6 beta7 and beta8 integrin cell surface interactions
Rattus norvegicus, NCI-Nature Pathway Interaction Database, Enrichment Map gene sets

Note: members projected from human orthologs

Genes (14):
- Vcam1 (vascular cell adhesion molecule 1)
- Tgfbr1 (transforming growth factor, beta receptor 1)
- Ccn1 (cellular communication network factor 1)
- Madcam1 (mucosal vascular addressin cell adhesion molecule 1)
- Fbn1 (fibrillin 1)
- Fn1 (fibronectin 1)
- Itgb8 (integrin subunit beta 8)
- Itgb6 (integrin subunit beta 6)
- Vtn (vitronectin)
- Itgb7 (integrin subunit beta 7)
- Itga4 (integrin subunit alpha 4)
- Plau (plasminogen activator, urokinase)
- Itgav (integrin subunit alpha V)
- Sdc1 (syndecan 1)
